GO term: T cell mediated cytotoxicity
Species: Gallus gallus
Database: Gene Ontology annotations
Description: The directed killing of a target cell by a T cell through the release of granules containing cytotoxic mediators or through the engagement of death receptors.
Identifier: GO:0001913
Synonyms: T cell mediated apoptosis; T cell mediated cell death; T cell mediated cell killing; T lymphocyte mediated cytotoxicity; T-cell mediated apoptosis; T-cell mediated cell death
Parent terms: is a leukocyte mediated cytotoxicity; is a T cell mediated immunity
Child terms with annotated genes: cytotoxic T cell degranulation (1)
Aspect: biological process
Evidence codes: IBA biological aspect of ancestor; IEA electronic annotation

Genes annotated directly (4):
- CTSH (cathepsin H): involved in, IEA
- EMP2 (epithelial membrane protein 2): involved in, IEA
- CTSC (cathepsin C): involved in, IEA
- PRF1 (perforin 1): involved in, IBA

Further genes annotated to more specific terms (1):
STX11
